Compound: PD093823
Species: Homo sapiens
Database: Probes & Drugs

Targets (8):
- ADORA1 (adenosine A1 receptor): biochemical pActivity 4.72
- ADORA2A (adenosine A2a receptor): biochemical pActivity 4.42; cellular pActivity 4.13
- ADORA2B (adenosine A2b receptor): biochemical pActivity 4.42; cellular pActivity 4.13
- EGFR (epidermal growth factor receptor): biochemical pActivity 4.82
- PI4K2A (phosphatidylinositol 4-kinase type 2 alpha): biochemical pActivity 4.9
- PI4K2B (phosphatidylinositol 4-kinase type 2 beta): biochemical pActivity 4.9
- PI4KA (phosphatidylinositol 4-kinase alpha): biochemical pActivity 4.9
- PI4KB (phosphatidylinositol 4-kinase beta): biochemical pActivity 4.9
